ERF4 binding targets (part 1 of 2)
Arabidopsis thaliana, Plant Cistrome DAP-seq (O'Malley et al. 2016)

Family: AP2EREBP
Product: ethylene responsive element binding factor 4
GEO sample: GSM1925101
Assay: DAP-seq on PCR-amplified, unmethylated leaf genomic DNA
Peaks: 9348
Target rule: peak summit from 1,000 bp upstream to 200 bp downstream of the gene start

Genes with a peak near their start (3356):
AT3G26010, CDC48C, AT4G13820, AT1G69070, AT4G16630, AGP22, PAB7, AT1G08280, AT1G02960, JAZ8, MEE40, AT2G46780, NTRA, UBC27, AT3G32940, AT5G67010, CRSH, AT2G22482, Cpn60beta4, AT3G41761, AT1G33250, AT1G27050, AT1G16270, AT5G52070, AT5G25070,
OVA6, AT5G43870, AT3G15110, AT5G10695, AT3G22410, AT1G16260, AT-HSFA5, TOM5, UNE18, AT3G59068, AT4G39590, AT3G05937, AT1G48950, AT2G45620, UBC32, AT3G07860, AT3G01705, AT4G39870, LSU1, AT2G38480, MBD3, AT2G01300, MTM2, NTRB, AT1G23500,
AT4G15890, AT1G66130, YLS8, AT1G32420, AT1G51370, PAP22, ABR1, AT1G02740, GLR1.4, AT2G41130, NRPC1, AT5G02570, AT1G61540, APR2, AT1G51990, AKR4C8, ACI1, AT4G20290, AT2G44065, PAP9, AT3G49200, RABA1g, PGSIP6, RALFL22, NHX2,
SAB, AT3G06890, AT3G15780, AT3G10680, AT5G46020, AT3G61810, AT2G23672, IQD27, AT4G02360, HSA32, AT5G05300, ATRPAC42, AT5G35631, AT5G48530, GulLO5, AT3G60966, AT3G02900, AT2G20590, PGM, AT4G29530, IWS2, PSAO, AT2G30310, AP1, AT4G20770,
NQR, ICK3, AT3G13223, AT5G16860, AT5G51770, AT1G12030, AT1G23950, AT1G79075, AT5G41530, AT2G23118, AT1G03940, AT1G08790, AT5G08050, AT1G55240, HSP23.6-MITO, SLOMO, AT2G40760, AT2G41920, HHP3, MIR848, RABA6a, ADNT1, RABA2c, AT3G43583, AT3G51560,
AT1G25400, AT4G19140, AT5G54550, SULTR3;1, XXT3, AT1G60420, TET2, AT1G79260, AT1G28140, CYP98A9, AT1G57650, AT5G57535, AT2G39630, SUB1, SDR5, SK2, AT3G11160, SOS5, EIF3B-2, AT3G60770, AT3G07522, XTH29, AT1G64500, AT2G25250, AT4G13720,
FRI, ALN, AT2G37320, AT5G53270, AT3G05620, AT4G34690, AFH14, AT1G06135, AT4G24231, AT5G43730, PCR1, AT2G44630, SAL1, AT2G35540, AT5G43725, AT4G21310, AT1G52325, AT3G04650, AT3G51570, RDM1, TCTP, UCC3, AT5G55855, AT1G20691, RFNR1,
AT1G64130, AT1G05960, OSM34, AT5G24500, AT5G20890, ARO4, NAC086, AT3G03890, MAN1, COS1, RDH2, ERL1, AT4G31150, STT3A, AT4G35150, HA5, NIA1, PP2A-2, AT3G54366, AT4G00040, AT4G32110, AT5G58110, MEF8, PBD2, AT1G67670,
AT1G67785, AT5G18330, AT4G31000, AT2G33550, AT3G49910, C/VIF1, AT2G13422, AT3G24510, ERS1, LOH1, AT5G07650, AT3G27250, AT1G03740, PERK14, AT3G25580, AT3G17152, AT1G65070, AT1G79420, UTR1, AT4G03100, MIR777, AT3G45110, AT5G23480, AT3G53890, AT1G36745,
IMD1, VIP3, EMB2771, POP1, AT1G72530, AT4G10800, TBL45, bZIP16, UCP3, PIRL9, AT5G25080, AT3G54630, AT5G12010, OLEO2, AT5G22180, AT5G46940, AT1G08390, KEA1, AT1G56180, AT3G24480, AT5G39020, AT4G28564, AT1G78060, TET4, BLOS1,
AT1G06070, AT1G14890, AT1G51570, AT1G11540, AT5G31412, AGP1, AT4G29310, AGP15, PRMT3, AT5G20580, MSL6, ARPC3, AT3G03010, AT3G56740, ATPQ, AT1G47900, AT2G39690, AT3G60410, AtCDC48C, AT3G10986, AT5G06120, AT5G40847, AT3G25011, ATZW10, AT1G32520,
AT1G17330, PHB4, SIEL, AT1G47310, AT2G14700, AT3G01960, AT3G12880, MYBC1, AT5G35890, SMP2, AT5G09880, AT5G48240, PREP2, BZIP25, MEE32, AT3G49925, AT4G10030, AT3G18720, AT5G51220, UBA1A, AT3G58760, pde191, PYL7, AT1G74370, NUP1,
FDM1, XTH24, AT1G80960, NTT, AT5G13350, AT1G56130, AT5G01960, CIB1, DFO, MAC5C, AT3G13780, AT3G15830, AT1G21520, AT5G62080, AT3G09410, AT5G53010, ELF9, ftsh10, AT1G06475, AT3G15010, CHIP, AT3G13224, GAUT3, AT5G55720, AT1G73320,
AT5G45200, AT2G15630, AT5G65120, AT1G66430, AT2G17650, AT3G60380, AT1G48120, AT3G21690, PDE247, AT1G55090, MRH2, AT3G01210, AT1G67470, AT3G12830, CSLB01, ATP3, BRXL1, SERAT2;1, ENODL18, EMB2795, AT5G65570, AT1G56090, AT2G43780, AT5G50860, AT5G66860,
AT4G28430, TEX1, NBP35, GATA15, NPR3, AT2G25570, AT3G27420, HTR11, AT1G74330, AT5G18790, AT2G43760, AT5G55220, AT1G18420, AT4G30330, MAP1B, MES16, AT3G17350, AT1G11125, AT5G55060, AT5G58610, AT5G06360, AT1G60380, AT5G34869, AT2G14878, AT5G43245,
AT5G24690, HLS1, PP2-A15, SPIK, EMB1873, TEL2, AT1G45165, FHY1, AT1G53785, AT3G11760, AT1G77730, AT3G26130, VPS35C, AT5G08660, AT1G76965, AT3G46950, AT5G40970, AGD6, AT5G20660, NAP7, AT5G16960, CAM8, PCN, AT2G01480, AT2G34740,
AT3G13500, RPN12a, AT1G19130, AT2G46290, PUB18, AT4G14970, AT5G04420, AT1G65720, AT4G17360, MC1, PTAC13, AT1G62970, AT5G09390, NUDT22, ERF9, OASA1, EXP3, AT1G09820, AT1G73560, QKY, AT5G24640, AT1G27060, AT3G05540, AT3G09430, ATSUV3,
TAS1C, PME2, AT4G03610, AT5G32470, ACBP3, ABF4, AT4G15030, AT5G27470, ATE2, AT4G36600, ABO5, AT2G35605, AT3G05746, MTR4, AT3G50880, AT2G46900, AT5G14720, AT3G26700, AT2G47370, PI4K GAMMA 7, AT5G36960, AT1G34150, TOM22-V, ZEU1, AT3G42860,
AT3G19508, AT4G02580, RPS10B, AT4G39530, RABH1c, AT2G33010, E2F3, AT5G17165, QRT1, MDAR1, ENODL2, E1 ALPHA, AT5G19930, AT2G31018, AT5G20220, BRCC36A, AT1G62790, FLA14, AT1G74780, AT3G10060, PTP1, AT1G77480, AT3G12100, AT3G26610, COL5,
AT5G19950, EDA4, AT1G24610, OLEO4, AT2G16510, MIR158b, AT5G67020, B120, AT3G50540, PRP39, FRO3, LCR50, LSF1, FtsHi1, NTRC, GMII, AT3G56020, UGP1, EMB3143, AT1G53250, WIP3, c-NAD-MDH1, AT3G58610, AT4G40065, AT3G57790,
AT2G39100, AT1G73050, AT5G10700, LCV3, AT3G26580, DTX35, AT2G47250, CSLE1, AUR2, AT5G05910, CTF18, AT1G10770, EDM2, AT4G16900, AT1G09483, AT3G09580, AT3G26147, SEF, AT1G49830, PSBR, AT3G56550, PER1, AT1G74545, ROPGEF1, GRIK2,
AT5G07890, AT1G70650, NDPK2, CLUB, NF-YB13, MRL1, AT3G47070, ASHR2, EXPA9, GAF1, AT3G13800, AT3G58440, AT1G23390, ADS2, AT1G36150, AT3G22980, AT1G05805, PSRP2, SHOT1, TRM25, GLCAK, AT4G04790, SKOR, PPa6, ASA2,
AT2G24410, AT3G02390, AT1G15240, TEM1, ACP4, AT4G26600, AT4G14805, ROPGEF5, DCP5-L, AT5G59970, TAS2, AT4G22754, AT5G04440, AT1G27880, SUVH6, AT4G39140, AT5G01950, AT2G38710, AT1G35350, AT5G61495, ERL2, CYP89A2, AT3G52790, AT3G48600, AT3G09630,
ABCI21, AT5G24000, PARG2, TOM20-3, PTR1, XXT4, HEB1, AT1G05930, AT3G28200, PTB1, DCAF1, NOF1, AT2G04865, GATL5, MED22B, MAPKKK18, AT2G06000, AT4G34320, AT5G06440, GSTF10, PRA1.H, AT1G04770, MIR166c, AT2G34610, LTPG1,
ARP5, AT1G72160, GILP, XTH12, AT3G55600, SHW1, CHR42, AT1G47271, AT3G21290, AT1G71490, AT2G42080, UBC25, AT3G52730, AT3G18230, AT3G55580, ACR8, AT1G50920, AT3G22670, AT3G04500, ABCB3, AT2G38100, SHH2, AT4G03950, PGP1, AT4G25070,
AT1G05925, TOC159, AT2G47830, AT2G42240, CRD1, AT1G24040, TRM82, TMM, AT5G26330, NRAMP3, AT1G51650, PRMT10, AT3G50895, AT2G16019, AT1G14225, EYE, AT4G22940, AT2G20210, AT3G46340, ABCG31, AT4G30097, FADA, AT4G38140, TAF12, AT3G03790,
AT5G16420, AT5G10830, AT2G36480, RS31a, BGLU46, MSRB3, AT4G23930, BUB3.1, AT1G36020, ATRER1C1, OGG1, AT3G12390, ATSERAT3;1, FEZ, AT2G40450, AT3G60897, AT1G34580, AT5G43310, PMSR2, AT2G29770, AT2G03380, PRF5, AT1G27990, EMB2001, AT1G61770,
AT3G21781, KT5, AT4G20760, ANT1, AT2G34360, TLP2, TBL37, HSF1, AT2G36200, AT1G74929, AT1G15165, AT5G58490, ICK1, PAP21, EMB1687, AT3G49490, LAX3, MLO13, AT1G16320, AT3G06770, AT1G72020, AT3G15111, AT5G17360, UGE5, ROS3,
AT1G70020, AT2G43110, AT5G59070, DAA1, PSAT, AT5G02615, AT3G01360, AT5G49500, AT1G13910, AT2G27720, BARD1, AT1G01920, AT3G28810, AT5G22070, AT1G42480, AT1G30800, AT5G35430, AT3G15520, ASA1, AT1G75210, NAC023, STY8, ACD11, AT3G31068, XDH2,
SMT1, AT4G01040, AT2G34530, CHX16, AT4G25410, ENODL16, ROXY2, FH4, SARA1A, AT1G73480, WRKY45, AT4G15820, PGIP1, AT1G18270, AT1G15170, RAS1, AT1G80040, MEI1, AT3G21380, AT1G15230, AT1G43320, ZAT11, AT1G01910, AT2G21700, AT4G12600,
AT5G47030, AT2G16230, ADR1-L2, AT3G12290, COL2, AT3G22070, AT3G61545, RABH1a, MVD1, NAC077, AT5G06180, SKS2, AT5G43420, AT3G60270, TIM23-1, AT1G48650, NRPB2, AT5G16375, AT1G49870, AT1G06880, AT4G24175, MYB64, AT4G18460, CIPK7, AT5G55893,
UMAMIT6, AT5G52380, AT3G10526, AT3G11560, HEN2, PRMT6, AT2G44040, AT3G62570, XRCC3, THE1, AT3G07120, AT3G24230, RS2Z32, IAR4, AT3G24860, IMD3, AT1G01225, AT3G45443, AT2G04235, CIL, AT5G47940, AT5G01670, AT4G38030, ACX2, AT5G10130,
AT3G21371, NF-YC7, DREB2B, AT4G21660, RPS2, AT5G49430, ERF-1, LSH4, CalS7, TERT, AT1G50220, AT5G26890, AT5G24570, AT5G08055, ERF12, AT1G21070, AT1G15810, ATL63, AT5G11840, AT1G19230, AT4G31060, AT2G36770, ASG3, AT3G03460, SDH2-2,
PUP6, AT5G64090, AT4G26790, FAD5, AT3G19500, GLT1, AT4G33940, AT1G03150, AT3G51980, AT3G08030, AT3G07910, AT5G11660, AT2G42670, AT3G60960, AT5G64680, ATARD2, AT2G03110, AT3G53140, AT1G29952, AT1G14450, AT3G56810, AT1G20310, AT3G18190, AT1G66620, AT3G17160,
AT3G41768, NAC032, AT2G31410, GLYI8, AT3G02650, AT2G21130, AT4G09160, AT3G11325, AT2G41178, APC8, GlcNAc1pUT1, AT2G44130, AT1G29760, AT5G14680, BPS2, LHT7, PLC5, AT4G01400, AT3G03350, AT2G36090, SPDS2, AT2G44730, AT5G60270, EXO70G2, MIR172b,
AT4G29490, SQE6, AT1G44224, AT5G35930, ACT11, AT5G09560, AT1G77122, PFK2, POP4, AT2G33180, AT1G33709, PHS1, AT5G09830, NRPB11, DRT100, MIR161, PHOS32, AT1G68500, AT5G20790, MEE38, AT5G65445, AT3G63400, SP1L4, AT2G16270, WRKY27,
SAG21, cPT1, AT5G58480, AT4G13500, AT1G05080, GH9B10, HB-7, AT1G74240, EMB2816, CRCK2, AT5G66240, AT2G40050, AT1G52750, MRPL11, TRM10, UBC37, AT3G14750, AT3G62710, PK1, AT5G65180, AT4G20690, AT3G01340, VAT1, PAB1, AT4G22640,
SDHAF2, AT1G51830, AT3G04525, AT1G75890, AT5G46730, AT1G20515, AT2G41342, CSR1, AT1G11940, AT4G38780, AT5G20670, AT3G29300, PFC1, AT2G32600, AT5G55040, AT3G05550, IAA7, AT4G14225, AT5G62370, RHD1, TL29, AT1G15970, CAT6, SQE2, AT3G53630,
AT5G01980, AT2G05410, SBP1, AT3G14172, AT5G38610, AT4G02200, GLDP2, AT5G60548, CIPK17, AT5G50780, AT1G57660, AT1G27530, AT3G56470, AT2G18410, RAD23C, AT1G01250, AT3G58196, NF-YC4, AT2G43120, AT3G44830, AT1G25530, AT1G01760, AT1G74448, CYP76C1, AT3G14480,
EDA9, AT5G60840, CYP709B2, AT3G63020, AT4G33370, ARF6, BTI3, TH1, DEG14, AT1G07820, AT5G65550, SULA, AOX1A, UPL1, ARIA, PLP3b, PIP1;5, CYSB, ALPHA-VPE, AT5G66567, AT1G23037, HK5, AT5G50890, AT4G14819, AT1G03910,
AT1G68770, DEAR2, AT3G58140, CPSF73-II, AT3G09480, AT3G06390, AT2G44420, GLDH, AT3G14760, AT5G18800, AT5G30495, DL1D, AT3G19630, NFU2, AT4G20030, AT1G11220, AT5G10920, AT3G15290, AT5G38360, AT2G31345, SDH1-2, AT1G51580, XRN2, AT2G35615, AT2G44060,
AT2G10260, AT4G28780, AT1G02330, ENODL19, LCBK2, RLP34, AT1G63980, AT1G34010, GH9B5, AT2G16200, AT5G06110, AT5G14050, AT3G56200, AT4G24830, AT3G07340, AT1G33100, AT4G19940, AT1G17350, AT1G27480, AT2G47540, THM1, AT2G39640, GG1, AT4G14390, AT1G17232,
AT4G29550, AT3G28230, PDAT, AT2G43235, LPA3, AT5G16720, AT4G13550, CLE10, AT3G15810, PRA1.B1, AT2G02835, AT5G08420, AT5G01780, AT2G03250, AT1G65030, AT1G76840, TGH, SRS2, AKR4C11, AT4G40000, AT1G80325, AT3G02120, AT1G56140, AT5G15060, EDA8,
AT1G32650, CYP86A7, AT1G76250, AT3G08820, AT4G29000, AT5G25990, AT1G59710, BIN4, PRS3, AT5G21970, AT3G56120, AT1G01870, AT1G71180, AT3G61560, AT5G65615, AT1G04425, AT4G33355, AT2G39670, AT2G30000, AT3G13225, AT1G62150, AT3G03410, AT3G61540, CXE13, SSP4,
AT4G17540, TBL22, AT5G21105, FUC1, AT4G09580, AT4G11655, AT5G38212, AT3G05230, PFD3, RPT4A, PHT3;3, AT4G19440, LHCB4.2, NAC015, ENODL7, AT2G02410, AT2G36210, AT2G19180, AT1G71850, IAA10, NAP12, AT2G01920, AT3G08640, AT2G24320, AT5G51560,
AT4G05090, LSH5, AT5G09540, AT3G01323, AT3G57000, NAC065, AT2G18400, ABCB12, TOM3, AT5G58450, PPa5, FAS2, AT4G05091, AT3G03420, VHA-A3, AT5G60820, MIR864, PSBO2, PHB3, AT2G06562, AT1G80720, AT1G12590, AT1G33710, NPX1, AT2G25320,
OTP43, 2-Cys Prx B, AT4G02940, AT3G15590, HD1, GNL2, PRR7, RABA4B, ADK, ELF7, AT1G23750, U11/U12-31K, FZR3, AT2G44640, AT5G07225, MCM8, CFIM-25, AT2G23110, SAR1, AT2G47960, BON2, AT3G24508, AT5G15510, PSAD-2, AT5G58575,
AT3G11600, RBL7, AT5G04790, AT1G62730, emb2735, DBR1, KDTA, AT1G51380, AT4G10790, AT5G14860, AT4G28180, PNC1, AT1G32660, AT2G34590, AT3G15930, AT2G37870, AT4G35850, AGL43, AT5G03944, AT1G28700, UBP17, ATBET12, NERD, AT5G53800, ROD1,
WRKY35, AT3G03456, AT3G48620, ORP1A, SNRK2.3, AT5G55680, AT3G63050, AT1G76200, AT5G45700, LRX3, AT4G33930, ZF3, AT2G41905, AT2G17350, AT4G34840, AT2G40820, AT3G11450, AT3G49190, RALFL25, AT4G26460, NUDT21, AT2G20920, AT5G55100, AT5G45580, AT3G04490,
AT2G44860, AT5G43590, FKBP15-2, AT4G14385, AT4G34540, AT1G70209, DEG9, TOM20-2, AT4G28890, PWP2, AT3G04320, AT3G49210, BT1, AT3G13030, AT4G38670, AT4G09810, AT1G68580, FLA17, AT5G38980, AT5G46380, AT3G25013, UGT71C3, AT5G08780, AT5G03100, AT1G35461,
AT2G17710, AT1G76920, AT5G05550, ALG12, LIP2, AT5G44220, AT1G65950, AT4G06744, TI2, AT5G63500, BGLU7, ZIP3, ADS1, CYP71A19, TCP8, AT1G28510, AT2G28920, AT3G58250, NF-YA6, AT3G12502, AT5G11880, PLA2-GAMMA, RLP45, BIO2, AT5G64180,
AT3G54085, AT3G07568, AGP20, AT4G19150, AT3G03610, AT4G29415, AT1G55030, CLC-E, AT1G15540, AT3G50790, RUB3, AT5G01650, AT3G58480, AT1G80230, AT2G32170, AT3G24068, MAPR4, AT3G03150, AT4G32105, AT1G77540, AT2G04100, AT5G55670, PIFI, SNRK2.4, AT2G42650,
AT3G12345, AT1G08270, PP2-B1, SPL12, MAP70-2, CHI, SR34b, COX17, AT1G68300, AT4G30630, AT5G13340, AT1G26235, LON3, TET13, HSFA1D, AT2G47360, NRAMP1, AMT1;1, AT2G02400, AT1G54120, AT1G62490, AT3G01930, CYCA3;2, EXO70H4, AT3G55780,
AT1G04445, FIB2, AT3G20820, DI21, PDIL5-1, MEMB11, AT2G45685, FEI1, EXPA21, SULTR4;2, AT2G36295, AT1G15260, AT2G36320, NPQ4, AT2G23070, AT5G66564, NRPA1, PAD1, AT2G01720, AT2G34910, HAP2, ROPGEF12, AE7, AT2G21237, TIF3H1,
CMT2, AT1G78230, CAP1, AtS40-3, AT3G02670, PSAH-1, AT1G13820, AT3G12650, AT3G09670, E12A11, AT1G18410, AT5G17070, AT2G42230, AT5G59770, UBA2A, AT5G26262, AT5G67290, AT3G58020, AT5G01881, AT2G37660, AT2G43370, PTAC9, AT1G29660, MIR162a, AT5G19370,
LTI30, AT5G53895, AT5G66840, AT3G57120, UGLYAH, AT1G04930, DOG1, AUG7, AT5G54030, AT4G31430, PRA1.E, AT4G27340, AT2G36670, AT5G35604, DEX1, AT2G16710, AT1G78910, EPS1, AT2G36970, EMF2, AT4G31010, Prx37, AT3G16300, AT4G10730, AT5G65560,
AT3G57785, ORC6, AT5G52930, AT3G44400, MPK6, PM-ANT, AT3G11470, AT5G39535, CCS, AT1G77570, AT4G21720, AT5G09655, RMF, TIP3;1, AT1G66900, AT2G33006, AT2G23100, AT3G02760, AT5G19940, AT5G56075, AT1G09730, AT4G10950, AT4G26870, AT2G44930, HKL1,
AHG2, AT3G20460, AT2G10608, PSKR2, AT5G03460, MGP3, XTH8, AT4G00905, AT3G23940, AT1G10000, AT1G52390, AT5G55610, AT1G55265, AT4G30150, BXL1, AT1G18530, AT5G02180, AT5G63480, WTF1, AT4G40070, AT3G23860, SAMBA, TSK, LUL3, MURE,
AT3G26720, AT-IE, AT2G34700, PIRL2, AT1G55950, AT1G02350, AT1G70581, AT2G17030, RHA1B, AT5G45790, DAR4, AT2G02370, AT3G58470, AT4G29548, AT3G17410, AT3G13335, EXO84B, CPK16, MYB119, AT1G68200, AT2G44660, AT3G44006, PTAC3, AT1G65080, AT1G13610,
AT4G22350, AT3G27416, SIRB, MKK7, ABA1, AT5G50880, AT1G30730, ALS3, MLO15, AT5G44450, AT4G28652, AT1G12170, TAS1A, AT5G14540, AT1G53633, EDA7, MAC5A, AT2G04090, AT4G37240, AT1G26290, AT3G51890, AT5G20500, AT3G42660, AT5G11850, AT5G17570,
AT5G49138, AT3G27120, AT1G21770, SLP1, AT2G41750, RMA1, SIRANBP, AT1G20480, AT1G18680, ABI5, AT3G26990, PME3, CNX3, AT5G02815, AT5G04170, AT1G28280, AT4G32340, AT5G23490, AT5G64170, AT1G73110, AT3G11460, AT1G71370, ATMND1, AT1G20370, VFB1,
PIN4, AT4G26860, RAP2.9, AT4G01410, AT5G61490, AT4G26542, AT5G18180, AT3G58450, AT2G41400, ADT6, AT1G19970, ORA59, RAD23B, EMB1923, UPS2, AT3G10130, AT3G02790, AT4G01240, AT4G39745, ORS1, PSB27, AT1G72110, AT1G74060, SIP2, RTFL15,
NOXY2, AT1G73550, AT3G53490, ADK1, AT4G30100, AT5G51920, EER5, AT5G66080, SLP2, HMGB4, AT1G69280, AT5G24593, AT5G38990, EXPA13, APE1, AT1G79660, AT5G24350, NET3A, AT3G60780, AT5G13940, AT2G43137, AT2G42550, GDPD5, AT2G25730, ARI9,
FHIT, UMAMIT4, AT4G11745, AT1G79870, FRS2, MSH4, AT1G52220, GAMMA-TIP, PHT1;3, AT1G80470, AT1G24310, AT5G28615, AT4G21140, AT3G19440, NHD2, AGL30, PDV1, AT4G10695, MIRO2, AT4G15730, KRP2, AT3G63380, AT1G72500, MS5, AT2G22530,
AT2G30220, EDA36, AT3G17998, AT3G11120, ATSMC2, AT2G17033, AT1G30130, AT1G28690, ABCG25, LBD33, AT4G14810, AT3G41979, AT3G62200, AT3G51990, ABCI11, AT1G14070, BLH4, AT1G23970, AT5G40645, AT1G51405, RIE1, AT5G66260, AT1G63110, CLH1, RPE,
AT3G07290, AT1G16445, SCO1, ALDH10A9, AT4G19980, AT1G07985, IPP2, AT2G42770, EMB2769, AT3G45230, TRXF1, AT5G01170, TRX z, AT2G28600, AT2G47844, AT1G29570, emb2734, AT3G47020, ERF71, STL2P, AT4G07932, AT3G45310, AT5G14440, CIPK26, AT1G71760,
MEE39, IREG1, AT4G04925, AAP8, AT3G19360, AT1G50570, AT2G33847, LSU2, AT3G61200, LCR4, scpl35, MKK5, AT5G10820, ABCG12, AT3G48490, AT2G02061, ERS2, NAC004, AT2G37750, AT1G04290, AT3G57700, AT5G24460, AT1G68710, FD1, AT1G04320,
AGP23, VDAC5, AKN2, AT1G08710, AT3G01850, AT3G46080, BIM2, AT5G10340, AT3G62870, sks15, GDI, AT4G31170, CAM3, GCH, CYP79F2, AT5G05370, AT3G51270, RPL12-A, AT1G77370, AT1G02160, RLP16, AT5G43960, AT2G01023, DAU2, AT2G18900
